GO term: entrainment of circadian clock by photoperiod
Species: Danio rerio
Database: Gene Ontology annotations
Description: The synchronization of a circadian rhythm to photoperiod, the intermittent cycle of light (day) and dark (night).
Identifier: GO:0043153
Synonyms: photoentrainment of circadian clock
Parent terms: is a photoperiodism; is a entrainment of circadian clock
Aspect: biological process
Evidence codes: IBA biological aspect of ancestor; IMP mutant phenotype

Genes annotated directly (1):
- per2 (period circadian clock 2): acts upstream of or within, IMP PMID:15869567; IMP PMID:16537499 | involved in, IBA

Genes annotated directly: involved in, IBA (5):
cry3a, cry3b, fbxl3l, per1a, si:ch1073-390k14.1
